Disease: Familial multiple trichoepitheliomata
Species: Homo sapiens
Database: DisGeNET, all sources
UMLS: C1275122
Class: Neoplastic Process

Score 0.3 or more (1):
CYLD

Score 0.1 to 0.3 (3):
- CDKN2A (cyclin dependent kinase inhibitor 2A)
- ERBB2 (erb-b2 receptor tyrosine kinase 2)
- TP53 (tumor protein p53)

Score below 0.1, mostly text-mined (313):
PTGS2, MT-CO2, MTCO2P12, APC, AXL, CCND1, SMAD4, PIK3CA, TNF, ARID1A, AKT1, RUNX3, CDK4, EGF, EGFR, ESR1, LEP, MDM2, MET, PIK3CB, PIK3CD, PIK3CG, MAPK1, VDR, VEGFA,
ADIPOQ, WIF1, MIR31, PARP1, APEX1, XIAP, BCL2, C9, RUNX1, CDK6, CDK9, CTNNB1, EPHB2, FGFR2, FOXF1, GLI1, GSN, GSTP1, HGD, IGF1, IGFBP2, IGFBP3, CCN1, IL6, CXCL8,
ITK, JUN, MCL1, MGMT, MMP1, MTHFR, MYC, SLC22A3, HSP90B1, BECN1, HOMER2, SUB1, EPC2, EPC1, AFAP1-AS1, WNT3A, MIR145, MIR148A, MIR192, MIR203A, ADAM10, AGT, AHR, ERGIC1, ANXA1,
APOB, AR, ATM, BMI1, BMP4, BRCA1, BRCA2, CA2, CA9, CA12, CAMK2G, CASP3, CASP7, CCKBR, CD80, CD34, CDH1, CDH13, CDKN2B, CDX2, COL1A1, COL11A2, COX8A, CPOX, CRK,
MAPK14, CTSB, CTSE, CX3CR1, CYP17A1, DAD1, CD55, DMD, ATN1, DUSP6, E2F3, MEGF8, EIF4A2, EIF4E, EIF4G1, ELANE, EMX2, ENG, ERBB3, ERCC1, ERCC2, ERCC4, ESR2, FABP1, FABP6,
FBLN1, FGFR3, FHIT, FKBP4, FKBP5, MTOR, FUT4, GHR, GPX2, GSTT2, HLA-B, HLA-C, HNF4A, HSPA4, HSPB1, HSPB2, HTC2, IFNG, IGF1R, IGF2, IL1A, IL1B, IL17A, IL18, IDO1,
INHBA, LGALS9, LTA, EPCAM, MAGEA6, MCM5, MLH1, MMP3, MPG, MPO, MSH2, MSI1, MSR1, MT-CO1, MUC6, MYO9B, NELL1, SLC67A1, PECAM1, SERPINF1, PGR, PKP1, PPARG, PRKDC, MAPK8,
KLK7, PTEN, PTGS1, PTPRC, PVT1, RAC1, RAP1A, RAP1GAP, RBM3, RFC3, RORC, RPS6KB1, RRAD, S100A9, SAFB, SERPINB3, SERPINB4, SLC10A2, SMO, SOX2, SOX4, SOX9, SPP1, STAT3, STK11,
TAC1, TAP2, TBX5, TERT, TFF1, TIMP1, TIMP3, TLR4, TNNT1, SLC35A2, UGT1A, XRCC1, AIMP2, ADAM12, HMGA2, ADAM9, IL18RAP, ALDH1A2, HSPB3, CLDN2, KLF4, COX5A, GRAP2, AKAP12, MELK,
ELMO1, GAB2, EIF1, CDK2AP2, PPIE, OLFM4, MRPL28, AHSA1, TXNIP, BTG3, TRIM31, RPP14, DKK1, SMUG1, FAM215A, RNF19A, POLDIP2, NOC2L, RABGEF1, LAMTOR2, NXT1, CD274, UHRF1, RNF141, INSIG2,
PLCE1, TNFRSF12A, CRNKL1, VTA1, SF3B6, GHRL, WWOX, TERF2IP, RIN2, BNC2, BARX1, AKR1B10, GJC2, SRR, VSIR, EPS8L3, RNF128, SPRING1, MUS81, MAP1LC3B, MTDH, SLC52A3, OMA1, CTHRC1, FOXR2,
IL23R, GPBAR1, GDF7, TMT1B, JMJD1C, SEC14L3, HNF1A-AS1, LCE1E, C6orf120, MIR106A, MIR106B, MIR130A, MIR15B, MIR17, MIR187, MIR191, MIR200A, MIR205, MIR21, MIR210, MIR217, MIR23B, MIR27B, MIR30A, MIR7-2,
MIR133B, MIR331, MIR375, MIR378A, MIR202, MIR505, FABP12, MIR652, HPP1, COMMD3-BMI1, H3P9, H3P8, H3P10
